Organism: Homo sapiens
Source: Enrichr library Rummagene signatures
Set type: gene sets mined from supplementary tables of open-access papers
Resource: https://rummagene.com/

Labelled down (490):
ABAT, ABCG2, ABI3BP, ABLIM3, ACACB, ACADSB, ACOX2, ACSM1, ACTA2, ADAMTS15, ADAMTS5, ADGRV1, ADH1A, ADH1B, ADH1C, ADRA2A, AFAP1L2, AFF3, AGR2, AGR3, AK5, ALCAM, ALDH3B2, ALDH7A1, AMIGO2,
ANGPTL7, ANO1, ANXA9, AOC3, APBB2, APOD, AR, AREG, ARFGEF3, ARHGAP20, ARHGEF38, ARL4A, ASPN, ATOSA, ATP1A2, ATP7B, AZGP1, BBOF1, BCAM, BCL2, BEND5, BEX1, BEX2, BHLHE41, BIK,
BMPR1B, BTNL9, CA12, CA8, CACNA1C, CACNA1D, CADPS2, CAMK2N1, CAPN13, CAPN8, CAVIN2, CBX7, CCDC125, CCDC158, CCDC80, CCL28, CD200, CD36, CDK12, CDO1, CEACAM1, CEACAM5, CEACAM6, CEACAM7, CELF6,
CELSR1, CEP126, CFAP43, CFAP70, CHL1, CILP, CIRBP, CLCA2, CLDN11, CLIC6, CLSTN2, CLXN, CMBL, CMYA5, CNN1, CNTNAP2, CNTNAP3, CNTNAP3B, CNTNAP3C, COL10A1, COL14A1, COL17A1, COL4A5, COL4A6, COX6B2,
COX7A1, CPA3, CPE, CRACDL, CRIP1, CSRNP3, CTTNBP2, CX3CR1, CXCL1, CXCL12, CXCL14, CXCL2, CXCL3, CYBRD1, CYP4F11, CYP4F12, CYP4F2, CYP4X1, DAAM2, DACH1, DCDC2, DCLK1, DCN, DCX, DEGS2,
DHRS2, DKK3, DMD, DMKN, DMRTC1, DMRTC1B, DNAH5, DNAJC12, DNALI1, DRC11, DST, DUSP4, DYNLRB2, ECRG4, EDN3, EEF1A2, EGR3, ELAPOR1, ENPP1, ENTREP1, EPB41L4A, EPB41L5, ERBB2, ERBB4, ESR1,
ETV1, EVL, F2RL2, FABP4, FAM110B, FAM110C, FAM174B, FAM241A, FAM47E, FAM47E-STBD1, FANK1, FAXDC2, FBN1, FBP1, FBXL7, FGF1, FGF14, FMO5, FMOD, FOSB, FOXA1, FOXP1, FRY, FSIP1, GALNT10,
GALNT6, GASK1B, GATA3, GFRA1, GLI3, GPD1L, GPR160, GPRASP1, GPRC5A, GPRC5C, GRAMD1C, GRAMD2B, GRB7, GREB1, GRIA4, GRP, GRPR, GSTM2, GSTM3, GSTM4, GSTT2, GSTT2B, GUCY1A2, HBB, HBD,
HCAR1, HID1, HMGCS2, HOXA3, HOXA4, HOXA5, HOXA7, HOXA9, HOXB2, HOXB3, HS3ST4, HTRA1, IGF1, IGF1R, IGSF9B, IL20RA, IL33, IL6ST, INHBB, INPP4B, IQUB, IRS1, IRX2, ITGA11, ITGB5,
ITGBL1, ITIH5, ITM2A, JADE2, JAM2, JAM3, JCHAIN, KCNC2, KCNE1, KCNJ16, KCNMA1, KCNMB1, KIF5A, KIF5C, KIT, KITLG, KLHL13, KRT15, KRT5, LAMA3, LAMB3, LAMP5, LCA5, LETM2, LFNG,
LIFR, LIMA1, LIN7A, LPCAT2, LRP2, LRRC17, LTBP2, LUZP2, MAGI1, MAMDC2, MAOA, MAP2K6, MAPT, MASP2, MAST4, MATN2, MGP, MIEN1, MLPH, MME, MPPED2, MSX2, MUC1, MYB, MYBPC1,
MYH11, MYH3, N4BP2L1, NAP1L2, NAT1, NAT2, NAV2, NAV3, NBEA, NDN, NEBL, NECAB1, NEDD4L, NFIA, NME5, NOSTRIN, NPNT, NPY2R, NR2F1, NRG1, NRG2, NRSN1, NTF4, NTN4, NTRK2,
NXNL2, OGN, OMD, OR5P3, ORMDL3, OXTR, PAK3, PCDH7, PDE1C, PDE2A, PDGFA, PDGFD, PDGFRA, PDK4, PDLIM3, PDZK1, PDZK1P1, PEX11A, PGAP3, PGR, PI15, PIGR, PIK3C2G, PIP, PLAT,
PLPPR1, PNMT, PPP1R14A, PPP1R3C, PRICKLE2, PRKD1, PRR15, PRR15L, PSG1, PSG3, PSG4, PSG6, PSG7, PSG8, PSG9, PSMG4, PTGER3, PTHLH, PTN, PWWP3B, RAB17, RAB26, RAB27B, RAB30, RAI2,
RALGPS2, RBMS3, REEP1, REEP6, RERG, RERGL, RET, RFLNA, RHCE, RHD, RHOB, RHOJ, RIC3, RNF128, ROBO3, RSPH1, RUNX1T1, SAMD5, SBSPON, SCGB2A1, SCGB2A2, SCGB3A1, SCN2B, SCN4A, SCN4B,
SCN7A, SCNN1A, SCUBE2, SDR16C5, SELENOP, SEMA3C, SEMA3G, SEMA5A, SEMA6A, SEMA6D, SERHL, SERHL2, SFRP4, SH3BGRL2, SHISA2, SIDT1, SIGLEC15, SLC16A6, SLC1A1, SLC22A23, SLC26A3, SLC27A6, SLC2A10, SLC40A1, SLC44A4,
SLC4A8, SLC7A2, SLC7A8, SLITRK6, SMIM14, SMYD1, SNRPN, SNURF, SOCS2, SP100, SP2, SPAG8, SPARCL1, SPATA18, SPDEF, SPOCK1, SPRED2, SRARP, STARD10, STARD3, STC2, STEAP4, SYBU, SYNPO2, SYT17,
SYTL2, SYTL4, SYTL5, TAT, TBC1D9, TBX3, TCEAL7, TECPR2, TENM2, TESC, TFAP2B, TFF1, TFF3, TGFB3, TGFBR2, THBS4, THSD4, TIMP3, TM7SF2, TMC5, TMEM144, TMEM150C, TMEM237, TMEM26, TMEM45B,
TMTC1, TNS4, TOX3, TP63, TPM1, TPRG1, TPSAB1, TPSB2, TPTE, TPTE2, TRIL, TRMT9B, TSBP1, TSGA10, TSHZ2, TSPAN1, TTC39A, TTC6, TUB, TUBB2B, UGT2B10, UGT2B11, UGT2B15, UGT2B17, UGT2B28,
UGT2B4, UGT2B7, VAV3, VEGFD, VIPR1, WFS1, WIF1, XBP1, XKR6, ZCCHC24, ZEB1, ZFYVE16, ZG16B, ZMAT1, ZNF703

Gene list: PMC7513746-peerj-08-9975-s002.xls-DOWN-elements
Study: PMC7513746
